Organism: Mus musculus
Source: Gene Ontology annotations
Aspect: biological process
Evidence codes: IBA biological aspect of ancestor; IEA electronic annotation; IMP mutant phenotype; ISO sequence orthology

Genes annotated directly (5):
- Eif2ak3 (eukaryotic translation initiation factor 2 alpha kinase 3): involved in, ISO
- Erp29 (endoplasmic reticulum protein 29): involved in, IMP PMID:24370996; IBA
- Herpud1 (homocysteine-inducible, endoplasmic reticulum stress-inducible, ubiquitin-like domain member 1): involved in, IMP PMID:15147274
- Ptpn1 (protein tyrosine phosphatase, non-receptor type 1): involved in, IEA
- Ptpn2 (protein tyrosine phosphatase, non-receptor type 2): involved in, IEA

Further genes annotated to more specific terms (28):
- App (amyloid beta precursor protein)
- Bcl2l1 (BCL2-like 1)
- Bok (BCL2-related ovarian killer)
- Creb3 (cAMP responsive element binding protein 3)
- Creb3l1 (cAMP responsive element binding protein 3-like 1)
- Ddit3 (DNA-damage inducible transcript 3)
- Fcgr2b (Fc receptor, IgG, low affinity IIb)
- Grina (glutamate receptor, ionotropic, N-methyl D-aspartate-associated protein 1 (glutamate binding))
- Hspa1a (heat shock protein family A (Hsp70) member 1A)
- Hyou1 (hypoxia up-regulated 1)
- Ikbkg (inhibitor of kappaB kinase gamma)
- Lrrk2 (leucine-rich repeat kinase 2)
- Nck1 (non-catalytic region of tyrosine kinase adaptor protein 1)
- Nck2 (non-catalytic region of tyrosine kinase adaptor protein 2)
- Opa1 (OPA1, mitochondrial dynamin like GTPase)
- Park7 (Parkinson disease (autosomal recessive, early onset) 7)
- Pdx1 (pancreatic and duodenal homeobox 1)
- Prkn (parkin RBR E3 ubiquitin protein ligase)
- Rnf183 (ring finger protein 183)
- Selenos (selenoprotein S)
- Serinc3 (serine incorporator 3)
- Sirt1 (sirtuin 1)
- Spop (speckle-type BTB/POZ protein)
- Syvn1 (synovial apoptosis inhibitor 1, synoviolin)
- Tmbim6 (transmembrane BAX inhibitor motif containing 6)
- Txndc12 (thioredoxin domain containing 12 (endoplasmic reticulum))
- Wfs1 (wolframin ER transmembrane glycoprotein)
- Xbp1 (X-box binding protein 1)

GO term: regulation of endoplasmic reticulum stress-induced intrinsic apoptotic signaling pathway
Any process that modulates the frequency, rate or extent of an endoplasmic reticulum stress-induced intrinsic apoptotic signaling pathway.
Identifier: GO:1902235
Synonyms: regulation of apoptosis in response to ER stress; regulation of apoptosis triggered by ER stress; regulation of endoplasmic reticulum stress-induced apoptosis; regulation of ER stress-induced apoptosis; regulation of intrinsic apoptotic signaling pathway in response to endoplasmic reticulum stress; regulation of intrinsic apoptotic signaling pathway induced by endoplasmic reticulum stress
Parent terms: is a regulation of response to endoplasmic reticulum stress; is a regulation of intrinsic apoptotic signaling pathway
Regulates: regulates intrinsic apoptotic signaling pathway in response to endoplasmic reticulum stress
Child terms with annotated genes: negative regulation of endoplasmic reticulum stress-induced intrinsic apoptotic signaling pathway (20); positive regulation of endoplasmic reticulum stress-induced intrinsic apoptotic signaling pathway (10); regulation of endoplasmic reticulum stress-induced neuron intrinsic apoptotic signaling pathway (4)
